Transcription factor: FOXG1 (forkhead box G1)
Species: Homo sapiens
Database: ChEA3 tissue library, other lower GI
Content: genes co-expressed with the factor in samples of this tissue

Co-expressed genes (300):
XAGE1B, XAGE1A, SPANXA1, SPANXA2, IGHV3OR16-8, IGHV3OR16-10, STYXL2, SOX1, SOX14, CES1P2, IGKV1-13, APCDD1L, RP11-468N14.10, MAGEB2, RPL23AP39, SPANXB1, LRRC38, KRT79, RFX8, UGT2B26P, RP11-813N20.2, IGLV6-57, AKR1C1, RP11-1137G4.4, OR5M6P,
CALCA, IGLVI-56, OR4A1P, IGHG2, IGHV3-60, LCE3D, AREG, HHIPL2, PCMTD1P3, RP11-468N14.6, RGS21, IGHV3OR16-9, PCOLCE2, PTPRO, LCE2D, RP11-738O11.12, RP3-455E7.1, AP000949.1, RP4-614C10.5, CTB-60B18.15, RP13-644M16.1, KRTAP13-2, KRT43P, RPS26P24, PSMC1P5,
PRAC1, DAMA-236L13.19, DDX43P3, MAGEA2B, RFPL4AP6, OR5D13, OR10N1P, LY6G6D, AP000647.3, CRYAA, NOX1, RP11-536C10.5, IL36B, BPIFB5P, IGHV3-43, IGLV2-33, HMGN1P11, TULP3P1, SLCO1B3, SPANXN1, IGHV3-75, RP11-80F22.8, RP13-644M16.2, CTB-31N19.4, KCNN4,
OR5L2, IGHV7-56, KRTAP10-6, AC103563.4, CTD-3214H19.16, ERFE, PPIAL4C, PPP1R12BP2, IGHG3, IGHV3-65, RP11-125O5.2, AC013444.1, IGHG4, IGKV2-40, IGHV3-6, RP11-1212A22.8, OR6B3, RP11-468N14.4, SERPIND1, UGT1A11P, RP11-1267H10.4, RP11-361F15.5, IGHV2-26, AC009286.1, FUCA1P1,
LL22NC03-24A12.9, IGHVII-31-1, KRT6B, FOXQ1, TRBV8-2, RPSAP39, LHX3, L1TD1, IGKV3D-15, RP11-508N22.6, RP11-19J5.1, AMELX, OR2L2, ALG1L14P, RP11-463H24.1, RP4-800G7.1, UGT2A2, MARCHF11, IGHJ5, SPANXD, CFHR2, RP11-83M16.1, RP11-443P15.2, C10orf90, RP11-1267H10.1,
DMRTA2, IGHV1OR15-6, IGKV2OR2-1, HOXB9, PPBPP2, IGHV1-12, IGLV8-61, OR10J6P, CD70, RP11-328P23.2, IGHV1OR15-9, LL22NC03-88E1.18, IGLV3-29, RPSAP71, KRTAP4-1, HS6ST2, IGKV2-26, IGKV1-33, CEACAM5, CFHR5, OR11M1P, CEACAM6, AZGP1, IGHV3-38, UGT2A1,
IGLV3-21, TFF1, RNF43, IGKV1OR2-1, RP11-88L20.1, IGHV4-61, RP11-298A10.2, FGFR3P5, SCML2P1, IGKV1OR-2, SRXN1, RP11-812E19.9, ATP5MC1P6, CD5L, SPRR2D, AZGP1P1, SOX2, RP11-618I10.2, LIPM, IGHV3-62, FERMT1, GGH, RP11-122L4.2, SPOPL, BAAT,
FZD10, NEFLP1, RP11-414C16.1, RP11-1379J22.7, RPS28P7, IGKV3-20, IGKV6D-21, PROSER1, HSFY3P, RP11-697H10.1, UGT1A9, IGHV4-39, RP4-609E1.2, UGT2A3, GABRB1, GRHL3, AQP7P3, RP11-290I21.2, RP5-991C6.2, DKK4, UGT2B27P, IGHV3-11, RP13-644M16.5, RP11-404G16.2, IGKV1-6,
IGLC1, FRG2EP, CPN1, PYGB, PKP1, RP11-1267H10.3, NXPE4, HNRNPA1P26, IGHV1-67, RBMXP2, PAX9, SERPINB5, IGLV2-5, SLCO1B1, CFHR4, SDC1, IGKV2D-40, SOX21, NTMT2, GPX2, RP11-834C11.12, RP11-310E22.6, PAICSP4, IGKV1D-35, TEX47,
UGT2B4, ZNF804B, OR5P2, PPP1R3A, DMRT2, CRP, ASPH, F9, RP11-468N14.09, LHX8, RP11-424I3.1, NTNG1, ZNF385D, PON1, ZNF773, TMEFF2, IGKV3-7, AP000857.2, PRR35, AC090094.1, TMPRSS11A, CTA-444M12.3, BTN1A1, OR5E1P, OR5P3,
TRIML1, TNFRSF6B, IGHV3OR15-7, PGBP, IGLV2-11, IGHV1-14, DPPA2P1, MAPK6P2, MTND4LP9, CTD-2005D20.1, NUDT19P4, OR5P4P, RP11-441M10.1, AMBP, CPNE7, MTCO3P5, UGT2B7, C3P1, WFDC10A, CT83, IGKV1D-39, PLG, RPL18AP14, RP11-5P18.10, GLYATL1P4,
TMPRSS11E, UGT2B10, IGKV1OR2-11, IGKV1OR2-9, APCS, APOA2, SLC22A24, PHLDA1, DUTP3, CLCNKB, NFE2L3, RP11-209D20.2, APOA5, TF, IGHG1, TMEM174, CACNA2D4, IGHJ4, PGDP1, EFL1P1, IGKV1D-27, OXGR1, FOXI1, HNRNPCP6, AC007908.1
